Gene set: purine nucleoside bisphosphate metabolic process
Species: Homo sapiens
Database: Harmonizome dataset GO Biological Process Annotations 2015
Description: The chemical reactions and pathways involving a purine nucleoside bisphosphate, a compound consisting of a purine base linked to a deoxyribose or ribose sugar esterified with one phosphate group attached to each of two different hydroxyl groups on the sugar. (Gene Ontology, GO_0034032)
Link: http://amigo.geneontology.org/amigo/term/GO:0034032
Set type: biological process

Genes (35):
- SULT2A1 (sulfotransferase family 2A member 1)
- SLC35B2 (solute carrier family 35 member B2)
- SULT1A2 (sulfotransferase family 1A member 2)
- SULT1C2 (sulfotransferase family 1C member 2)
- MCEE (methylmalonyl-CoA epimerase)
- ACACB (acetyl-CoA carboxylase beta)
- DCAKD (dephospho-CoA kinase domain containing)
- PANK4 (pantothenate kinase 4 (inactive))
- ACLY (ATP citrate lyase)
- SULT1A1 (sulfotransferase family 1A member 1)
- SLC35B3 (solute carrier family 35 member B3)
- SULT1E1 (sulfotransferase family 1E member 1)
- NUDT7 (nudix hydrolase 7)
- MCCC2 (methylcrotonyl-CoA carboxylase subunit 2)
- PANK2 (pantothenate kinase 2)
- SULT1B1 (sulfotransferase family 1B member 1)
- PAPSS2 (3'-phosphoadenosine 5'-phosphosulfate synthase 2)
- SLC26A1 (solute carrier family 26 member 1)
- ACOT7 (acyl-CoA thioesterase 7)
- ENPP1 (ectonucleotide pyrophosphatase/phosphodiesterase 1)
- ACACA (acetyl-CoA carboxylase alpha)
- SULT2B1 (sulfotransferase family 2B member 1)
- PANK3 (pantothenate kinase 3)
- PPCDC (phosphopantothenoylcysteine decarboxylase)
- PPCS (phosphopantothenoylcysteine synthetase)
- COASY (Coenzyme A synthase)
- SULT4A1 (sulfotransferase family 4A member 1)
- MLYCD (malonyl-CoA decarboxylase)
- SULT1C4 (sulfotransferase family 1C member 4)
- BPNT1 (3'(2'), 5'-bisphosphate nucleotidase 1)
- SLC26A2 (solute carrier family 26 member 2)
- PANK1 (pantothenate kinase 1)
- HMGCR (3-hydroxy-3-methylglutaryl-CoA reductase)
- CROT (carnitine O-octanoyltransferase)
- PAPSS1 (3'-phosphoadenosine 5'-phosphosulfate synthase 1)
